Set: follicle stimulating hormone
Species: Homo sapiens
Database: Harmonizome dataset GAD Gene-Disease Associations
Set type: disease
Association: gene-disease associations curated from genetic association studies
Measurement: genetic association by data aggregation from genome-wide association and other genetic association studies

Genes (12):
DSCAM, DCC, SGMS2, GFOD1, THSD7B, PRPF40A, STX8, GUCY1A2, TENM4, SGCD, ARL6IP6, LINGO2
